# TFAP4 (transcription factor AP-4)

Organism: Homo sapiens
Source: ChEA3 tissue library, skin
Content: genes co-expressed with the factor in samples of this tissue

Co-expressed genes (300):
CNR2, PGBD4, MS4A10, TRIM72, PDE11A, PCDHB1, ANKS4B, LLNLF-187D8.1, CNDP1, SLC29A4, MIR9-1HG, SUZ12P1, ZNF320, KCNMB1, HIF3A, AFMID, ZNF333, ALG14, GDPGP1, MOGAT3, RSKR, TRIM41, STK31, CSF2RA, CD3G,
MMACHC, RHD, AC083899.1, SYT12, ZNF66, SFI1, LRRC74B, NIFKP4, PPIL6, ZNF527, TBR1, CACNA1A, RPS2P45, SLC26A4, TIPE1, GPLD1, CRB1, RP1-34L19.1, C16orf54, ZNF891, MYO3B, H2BC26, ZNF70, RP11-354K4.1, CACNA1D,
SHOX, RP11-503N18.5, KB-1980E6.2, U2AF1L4, AMER3, RP5-994D16.11, ZNF397, PCNX2, CDKL1, ZNF268, IDO2, KLLN, SYCP3, PEAK3, HNF1B, XKR4, PPIAL4G, RP11-44M6.3, CCNB3P1, FAM110D, ZNF578, ZNF483, ZNF200, RP4-569D19.5, LRRC37A,
GCM1, ABC7-42418200C9.1, ZNF414, ADRB1, SLC25A48, BTBD7P1, CFAP157, RP11-451G4.2, RSRC1, ARHGAP44, HNRNPA1P54, RPS3AP46, AICDA, PIGX, LRRC4C, SULT1A1, HTATSF1P1, NEK5, TPH1, SCUBE1, ZBTB8B, NOX4, GPR83, CELF5, DPP6,
RP11-15G8.1, RND1, MARVELD3, SERAC1, HMGN1P14, SCRG1, LGI1, PTGIR, GPR35, MTHFD2P1, DLX6, ZNF492, RP11-484L7.1, RNFT2, IL1RAPL1, OR7D2, CEP152, KLHL30, EFCAB11, PCDH17, ZSWIM1, CELF4, SIX3, SSTR2, KLHL33,
AC091493.1, SLC9A4, MS4A2, EMC3-AS1, ZNF26, NUGGC, PLCE1, GPALPP1, SLC3A1, RP11-111M22.2, EFR3B, GBP1P1, USHBP1, RP11-350G24.2, FOXB1, C10orf67, EMX2, ZNF506, RPGRIP1, FFAR2, PPM1N, GRIA4, AC008686.1, RP5-928E24.4, CNKSR2,
SHROOM1, DAW1, ANKRD13D, CTC1, LMO3, SLC60A2P1, CTD-2062F14.2, OPRK1, ZNF99, RBM20, ZNF688, PCSK6, CHST12, ARID3A, MYH7B, NEK8, LILRA5, NKAP, GS1-466O4.5, RP11-820K3.2, CDH7, DDX25, DOK2, SIGLEC10, CCL16,
RP11-93O17.2, RP11-536P16.8, RP11-154D6.2, FBXO48, ZNF546, USF1, IGLVIV-53, IGHVII-22-1, REXO1L5P, RP11-21I4.4, HAUS5, DNASE1, ZNF554, TSPY17P, USP9YP18, TSPY14P, SPATA4, CACNA1E, IGHD2OR15-2A, IGHD2OR15-2B, IGHVII-49-1, RP11-677O4.5, RP11-628J14.1, LA16C-2F2.5, IGHVIII-47-1,
RP11-407A16.8, GS1-466O4.3, KIAA1210, TSPY25P, IGKV3-31, RP11-1081L13.5, MTND5P22, H2ACP1, RP6-166C19.12, RP6-166C19.13, RP6-166C19.15, RP6-166C19.19, RP6-166C19.21, NOL4, RP11-174C7.1, RP11-358N4.5, C9orf78, IGKV3-34, PTGES3L, LSM1P2, TRAPPC2P8, TMC5, AC007967.2, UBDP1, RP11-192I24.1,
MON1B, IGLVI-42, RUNDC3A, NOVA1, MRPS16P3, RP1-56K13.6, IGHVIII-25-1, MAP3K15, RP11-317O24.3, AC098784.1, SSX14P, TSPY23P, NENFP3, BTG4P1, RP11-373F14.1, TSPY24P, XXBAC-B33L19.10, LLNLF-191E4.2, KB-1582A10.2, RP11-762J3.1, WI2-2221J1.1, GNG5P5, LA16C-60G3.5, IGLV3-31, IGHVIII-67-3,
IGHVII-65-1, RP6-166C19.16, RP4-655C5.7, ELOCP12, ELOCP6, RP11-598G2.1, AC010141.1, RP11-413N13.1, RP11-475F14.1, DNAJC19P2, RP11-111A24.1, GU182353.5, IGKV3OR2-5, RP11-536C10.17, MARVELD2, RP11-373F14.2, ELOCP10, ELOCP34, RP11-586K12.5, IGHVIII-26-1, LL22NC03-102D1.16, RP11-390C19.1, REXO1L9P, KRTAP9-10P, RP11-726G23.8,
CTD-3216D2.4, RP4-562D20.2, RP11-536C10.22, RP11-5C23.4, CTD-2057D4.2, RP11-5K16.3, AC010518.3, RP11-468N14.8, RP11-272G22.1, RP11-1437A8.2, AC006445.1, RAB9AP5, RP11-529J17.5, RP11-213L8.1, TRIM60P10Y, CTC-281M20.3, IGHVII-67-1, NUP210P2, AC005042.1, AC006499.9, AC008622.1, AC009121.1, AC011380.1, AC012363.1, AC016734.1
